NTMT1 (Homo sapiens): relations recorded in curated interaction databases

NTMT1 interacts with APP (BioGRID) [PMID 21244100, 21832049]; ATXN7 (IntAct) [PMID 20634802]; AURKA (BioGRID) [PMID 32989298]; CCL5 (IntAct/BioGRID) [PMID 28514442, 33961781]; CCNF (BioGRID) [PMID 36114006]; CHMP4C (BioGRID) [PMID 31586073]; CLIC1 (BioGRID) [PMID 35831314]; CRYZL1 (BioGRID) [PMID 22939629]; DDB2 (BioGRID) [PMID 24753253]; DENND5B (BioGRID) [PMID 22939629]; DENR (IntAct/BioGRID) [PMID 28514442, 33961781]; DIS3 (BIND/IntAct/BioGRID) [PMID 15231747]; DNAJB6 (BioGRID) [PMID 33961781]; DPYSL2 (BioGRID) [PMID 26344197]; DRG1 (IntAct/BioGRID) [PMID 26186194, 28514442, 33961781, 35271311]; DYRK1A (BioGRID) [PMID 31024071]; EIF5A (BioGRID) [PMID 35831314]; G3BP1 (BioGRID) [PMID 26777405]; GATAD2A (IntAct) [PMID 16415179]; GATAD2B (IntAct) [PMID 16415179]; GFUS (BioGRID) [PMID 26344197]; GLYR1 (IntAct/BioGRID) [PMID 32296183]; HNRNPCL2 (BioGRID) [PMID 33961781]; HNRNPD (BioGRID) [PMID 15231747]; HSPA1A (BioGRID) [PMID 32687490].
NTMT1 interacts with HSPA1B (BioGRID) [PMID 32687490]; HSPA7 (BioGRID) [PMID 32687490]; IKBKE (IntAct) [PMID 17353931]; IKBKG (IntAct/BioGRID) [PMID 20098747]; ILF2 (BioGRID) [PMID 35831314]; LAMB1 (BioGRID) [PMID 35831314]; LRRK2 (IntAct) [PMID 31046837]; MAPK1 (BioGRID) [PMID 22939629]; MAPK3 (BioGRID) [PMID 22939629]; METTL13 (BioGRID) [PMID 22939629]; NDRG1 (BioGRID) [PMID 26344197]; PARP1 (BioGRID) [PMID 35013556]; PLCG1 (BioGRID) [PMID 22939629]; PPP1R16B (BioGRID) [PMID 33961781]; PRKCE (IntAct/BioGRID) [PMID 31980649]; PRKN (BioGRID) [PMID 35256949]; RB1 (IntAct/DIP) [PMID 20668449]; RBMX (IntAct/BioGRID) [PMID 30021884]; RCC1 (IntAct/DIP/BioGRID) [PMID 20668449]; RMDN1 (BioGRID) [PMID 35831314]; RNF123 (BioGRID) [PMID 29676528]; RSU1 (BioGRID) [PMID 26344197]; RUFY1 (BioGRID) [PMID 36282215]; SET (IntAct/DIP) [PMID 20668449]; SMYD3 (BioGRID) [PMID 33961781].
NTMT1 interacts with SNAP91 (BioGRID) [PMID 33961781]; SNX6 (BioGRID) [PMID 35831314]; STAU1 (BioGRID) [PMID 35831314]; TIPARP (BioGRID) [PMID 35439318]; TIRAP (IntAct/BioGRID) [PMID 26186194, 28514442, 33961781]; TRIM67 (BioGRID) [PMID 36215168]; VAMP4 (IntAct/BioGRID) [PMID 28514442, 33961781]; VCY (BioGRID) [PMID 33961781]; VCY1B (BioGRID) [PMID 33961781]; VRK2 (BioGRID) [PMID 33961781]; ZNF131 (BioGRID) [PMID 26841866]; ZRANB1 (BioGRID) [PMID 35944360].